# viral exanthem

Organism: Homo sapiens
Source: Harmonizome dataset DISEASES Text-mining Gene-Disease Association Evidence Scores
Set type: disease
Association: gene-disease associations from automated text-mining of biomedical literature
Measurement: association by text-mining

Genes (42):
E2F8, FBN2, E2F6, SUMO4, SLC45A2, E2F5, PIN1, PLA2G1B, APOH, CFD, CTSA, H4C4, H4C15, H4C3, H4C2, H4C1, H4C6, H4C11, H4C5, H4C12, H4C8, H4C9, H4C14, H4C16, H4C13,
E2F4, F8, LIG3, PRTN3, HLA-DQB1, PVALB, CCR7, CD27, DHFR, TLR9, SCARB2, CD79A, CD36, PRF1, SCARB1, GFAP, B3GAT1
